PMC3233666__F1
Homo sapiens, Harmonizome dataset PFOCR Pathway Figure Associations 2023

Adaptation of endothelial cells to inflammatory stimuli and hypoxia (Pathway Figure Optical Character Recognition, )

Study: PMC3233666
Link: https://pfocr.wikipathways.org/figures/PMC3233666__F1.html
Set type: pathway

Genes (8):
ICAM1, RELB, VCAM1, HIF1A, VHL, TLR4, TRAF3, CXCR4
